Organism: Escherichia coli K-12
Source: Gene Ontology annotations
Aspect: biological process
Evidence codes: IMP mutant phenotype

Genes annotated directly (1):
- crp (DNA-binding transcriptional dual regulator CRP): acts upstream of or within, IMP PMID:16838379

GO term: carbon catabolite repression of transcription
A transcription regulation process in which the presence of one carbon source leads to a decrease in the frequency, rate, or extent of transcription of specific genes involved in the metabolism of other carbon sources. Carbon catabolite repression is a mechanism of genetic regulation which the accumulation of catabolites of one substance in the cell represses the formation of enzymes that contribute to the catabolism of other substances.
Identifier: GO:0045013
Synonyms: negative regulation of transcription by carbon catabolites
Parent terms: is a negative regulation of DNA-templated transcription; is a carbon catabolite regulation of transcription; is a carbon catabolite repression
